Disease: acrocapitofemoral dysplasia
Species: Caenorhabditis elegans
Database: Alliance of Genome Resources disease annotations
Description: An osteochondrodysplasia characterized by postnatal-onset disproportionate short stature, relatively large head, narrow thorax, lumbar lordosis, short limbs, and brachydactyly with small broad nails and that has material basis in homozygous mutation in the Indian hedgehog homolog (IHH) gene on chromosome 2q35.
Identifier: DOID:0050604
Synonyms: ACFD
Parent terms: is a brachydactyly; is a autosomal recessive disease; is a osteochondrodysplasia; is a Growth Disorders
Evidence codes: IEA electronic annotation

Associated genes (9):
- grd-2 (Ground-like domain-containing protein): implicated via orthology, IEA based on IHH (Hsa)
- wrt-4 (Warthog protein 4 N-product): implicated via orthology, IEA based on IHH (Hsa)
- wrt-8 (Warthog protein 8 N-product): implicated via orthology, IEA based on IHH (Hsa)
- wrt-7 (Warthog protein 1): implicated via orthology, IEA based on IHH (Hsa)
- grd-11 (GRounDhog (hedgehog-like family)): implicated via orthology, IEA based on IHH (Hsa)
- grd-1 (Ground-like domain-containing protein): implicated via orthology, IEA based on IHH (Hsa)
- qua-1 (Protein qua-1): implicated via orthology, IEA based on IHH (Hsa)
- hog-1 (HintN domain-containing protein): implicated via orthology, IEA based on IHH (Hsa)
- wrt-1 (Warthog protein 1 N-product): implicated via orthology, IEA based on IHH (Hsa)
